Organism: Homo sapiens
Source: miEAA, miRWalk GO mature

microRNAs (171):
hsa-let-7a-5p, hsa-let-7b-5p, hsa-let-7c-5p, hsa-let-7e-5p, hsa-let-7f-2-3p, hsa-let-7i-5p, hsa-miR-1-3p, hsa-miR-100-5p, hsa-miR-101-3p, hsa-miR-106a-5p, hsa-miR-106b-3p, hsa-miR-106b-5p, hsa-miR-107, hsa-miR-10a-5p, hsa-miR-10b-5p, hsa-miR-122-5p, hsa-miR-124-3p, hsa-miR-1256, hsa-miR-125a-5p, hsa-miR-125b-5p, hsa-miR-126-3p, hsa-miR-128-3p, hsa-miR-1285-3p, hsa-miR-1287-5p, hsa-miR-1301-3p,
hsa-miR-130b-3p, hsa-miR-130b-5p, hsa-miR-132-3p, hsa-miR-133a-3p, hsa-miR-134-5p, hsa-miR-137-3p, hsa-miR-138-5p, hsa-miR-140-5p, hsa-miR-143-3p, hsa-miR-144-3p, hsa-miR-145-5p, hsa-miR-147a, hsa-miR-148b-3p, hsa-miR-148b-5p, hsa-miR-149-3p, hsa-miR-149-5p, hsa-miR-150-5p, hsa-miR-155-5p, hsa-miR-15a-5p, hsa-miR-15b-5p, hsa-miR-16-5p, hsa-miR-17-3p, hsa-miR-17-5p, hsa-miR-181a-5p, hsa-miR-181b-5p,
hsa-miR-181c-5p, hsa-miR-181d-5p, hsa-miR-182-5p, hsa-miR-183-5p, hsa-miR-185-5p, hsa-miR-186-5p, hsa-miR-188-5p, hsa-miR-18a-3p, hsa-miR-18a-5p, hsa-miR-18b-5p, hsa-miR-1908-5p, hsa-miR-191-5p, hsa-miR-192-5p, hsa-miR-193b-3p, hsa-miR-194-5p, hsa-miR-195-5p, hsa-miR-196a-5p, hsa-miR-199a-5p, hsa-miR-199b-5p, hsa-miR-19b-3p, hsa-miR-200a-3p, hsa-miR-200b-3p, hsa-miR-200c-3p, hsa-miR-205-5p, hsa-miR-20a-5p,
hsa-miR-20b-5p, hsa-miR-21-5p, hsa-miR-214-3p, hsa-miR-215-5p, hsa-miR-216a-5p, hsa-miR-217-5p, hsa-miR-22-3p, hsa-miR-221-3p, hsa-miR-222-3p, hsa-miR-223-3p, hsa-miR-23a-3p, hsa-miR-23b-3p, hsa-miR-24-3p, hsa-miR-25-3p, hsa-miR-26a-5p, hsa-miR-26b-5p, hsa-miR-27a-3p, hsa-miR-27b-3p, hsa-miR-296-3p, hsa-miR-296-5p, hsa-miR-29b-3p, hsa-miR-29c-3p, hsa-miR-302d-3p, hsa-miR-30a-3p, hsa-miR-30a-5p,
hsa-miR-30b-5p, hsa-miR-30c-5p, hsa-miR-30d-5p, hsa-miR-30e-5p, hsa-miR-31-5p, hsa-miR-32-5p, hsa-miR-320a-3p, hsa-miR-320b, hsa-miR-324-3p, hsa-miR-324-5p, hsa-miR-328-3p, hsa-miR-330-3p, hsa-miR-330-5p, hsa-miR-331-3p, hsa-miR-335-5p, hsa-miR-33a-5p, hsa-miR-340-5p, hsa-miR-342-3p, hsa-miR-34a-5p, hsa-miR-34b-3p, hsa-miR-34b-5p, hsa-miR-361-5p, hsa-miR-362-3p, hsa-miR-372-3p, hsa-miR-373-3p,
hsa-miR-374a-5p, hsa-miR-375-3p, hsa-miR-378a-3p, hsa-miR-380-5p, hsa-miR-383-5p, hsa-miR-3929, hsa-miR-3934-5p, hsa-miR-423-3p, hsa-miR-423-5p, hsa-miR-424-5p, hsa-miR-429, hsa-miR-4326, hsa-miR-449a, hsa-miR-449b-5p, hsa-miR-454-3p, hsa-miR-483-3p, hsa-miR-484, hsa-miR-485-5p, hsa-miR-503-5p, hsa-miR-504-5p, hsa-miR-505-3p, hsa-miR-519c-3p, hsa-miR-520g-3p, hsa-miR-520h, hsa-miR-605-5p,
hsa-miR-608, hsa-miR-612, hsa-miR-615-3p, hsa-miR-652-3p, hsa-miR-744-5p, hsa-miR-760, hsa-miR-769-3p, hsa-miR-769-5p, hsa-miR-877-3p, hsa-miR-877-5p, hsa-miR-9-5p, hsa-miR-92a-1-5p, hsa-miR-92a-3p, hsa-miR-92b-3p, hsa-miR-93-3p, hsa-miR-93-5p, hsa-miR-935, hsa-miR-96-5p, hsa-miR-98-5p, hsa-miR-99a-5p, hsa-miR-99b-5p

microRNA set: GO0071456 cellular response to hypoxia
